Organism: Homo sapiens
Source: Gene Ontology annotations
Aspect: biological process
Evidence codes: ISS sequence or structural similarity

Genes annotated directly (1):
- WNT7B (Wnt family member 7B): involved in, ISS

GO term: renal outer medulla development
The process whose specific outcome is the progression of the renal outer medulla over time, from its formation to the mature structure. The renal outer medulla is the region of the kidney that lies between the renal cortex and the renal inner medulla.
Identifier: GO:0072054
Synonyms: outer renal medulla development
Parent terms: is a animal gross anatomical part developmental process; part of kidney development
